Organism: Homo sapiens
Source: Harmonizome dataset HMDB Metabolites of Enzymes
Set type: metabolite
Association: protein-metabolite associations by manual literature curation
Measurement: association by literature curation

Genes (34):
PNPLA4 APOB LIPG DGAT1 PNLIP APOC3 PLB1 APOE P4HB CETP MTTP APOA4 APOA1 CES1 PNPLA3 PNLIPRP2 LIPF MGLL LIPA SLC27A1 CPT2 DGAT2 CPT1B APOA5 CD36
PNLIPRP1 MOGAT2 CEL LIPE LIPC MOGAT1 LPL MOGAT3 CPT1A

Gene set: TG(20:2n6/14:1(9Z)/20:5(5Z,8Z,11Z,14Z,17Z))
Link: http://www.hmdb.ca/metabolites/HMDB53364
